voltage-gated potassium channel activity
Xenopus laevis, Gene Ontology annotations

Enables the transmembrane transfer of a potassium ion by a voltage-gated channel. A voltage-gated channel is a channel whose open state is dependent on the voltage across the membrane in which it is embedded.

Identifier: GO:0005249
Synonyms: voltage gated potassium channel activity; voltage-dependent potassium channel activity; voltage-gated potassium ion channel activity; voltage-sensitive potassium channel
Parent terms: is a potassium channel activity; is a voltage-gated monoatomic cation channel activity
Child terms with annotated genes: inward rectifier potassium channel activity (27); delayed rectifier potassium channel activity (2); open rectifier potassium channel activity (1); outward rectifier potassium channel activity (3)
Aspect: molecular function
Evidence codes: IDA direct assay; IEA electronic annotation; ISS sequence or structural similarity

Genes annotated directly (2):
- kcna2.L (potassium channel, voltage gated shaker related subfamily A, member 2 L homeolog): enables, IDA PMID:2223094; IEA; ISS
- kcnq1.L (potassium channel, voltage gated KQT-like subfamily Q, member 1 L homeolog): enables, IEA; ISS

Genes annotated directly: enables, IEA (56):
- cnga2.L (cyclic nucleotide gated channel alpha 2 L homeolog)
- cnga3.L (cyclic nucleotide gated channel alpha 3 L homeolog)
- kcna1.L (potassium channel, voltage gated shaker related subfamily A, member 1 L homeolog)
- kcna1.S (potassium channel, voltage gated shaker related subfamily A, member 1 S homeolog)
- kcna10.L (potassium channel, voltage gated shaker related subfamily A, member 10 L homeolog)
- kcna10.S (potassium channel, voltage gated shaker related subfamily A, member 10 S homeolog)
- kcna2.S (potassium channel, voltage gated shaker related subfamily A, member 2 S homeolog)
- kcna3.L (potassium channel, voltage gated shaker related subfamily A, member 3 L homeolog)
- kcna3.S (potassium channel, voltage gated shaker related subfamily A, member 3 S homeolog)
- kcna4.S (potassium voltage-gated channel subfamily A member 4 S homeolog)
- kcna5.L (potassium channel, voltage gated shaker related subfamily A, member 5 L homeolog)
- kcna6.L (potassium channel, voltage gated shaker related subfamily A, member 6 L homeolog)
- kcna6.S (potassium channel, voltage gated shaker related subfamily A, member 6 S homeolog)
- kcna7.L (potassium channel, voltage gated shaker related subfamily A, member 7 L homeolog)
- kcna7.S (potassium channel, voltage gated shaker related subfamily A, member 7 S homeolog)
- kcnab1.L (potassium channel, voltage gated subfamily A regulatory beta subunit 1 L homeolog)
- kcnab1.S (potassium channel, voltage gated subfamily A regulatory beta subunit 1 S homeolog)
- kcnab2.L (potassium channel, voltage gated subfamily A regulatory beta subunit 2 L homeolog)
- kcnab2.S (potassium channel, voltage gated subfamily A regulatory beta subunit 2 S homeolog)
- kcnab3.L (potassium channel, voltage gated subfamily A regulatory beta subunit 3 L homeolog)
- kcnab3.S (potassium channel, voltage gated subfamily A regulatory beta subunit 3 S homeolog)
- kcnb1.S (potassium channel, voltage gated Shab related subfamily B, member 1 S homeolog)
- kcnb2.S (potassium channel, voltage gated Shab related subfamily B, member 2 S homeolog)
- kcnc1.S (potassium channel, voltage gated Shaw related subfamily C, member 1 S homeolog)
- kcnc2.S (potassium channel, voltage gated Shaw related subfamily C, member 2 S homeolog)
- kcnc3.L (potassium channel, voltage gated Shaw related subfamily C, member 3 L homeolog)
- kcnd1.S (potassium channel, voltage gated Shal related subfamily D, member 1 S homeolog)
- kcnd3.L (potassium channel, voltage gated Shal related subfamily D, member 3 L homeolog)
- kcnd3.S (potassium channel, voltage gated Shal related subfamily D, member 3 S homeolog)
- kcne1.L (potassium channel, voltage gated subfamily E regulatory beta subunit 1 L homeolog)
- kcne2.L (potassium channel, voltage gated subfamily E regulatory beta subunit 2 L homeolog)
- kcne3.S (potassium channel, voltage gated subfamily E regulatory beta subunit 3 S homeolog)
- kcne4.S (potassium channel, voltage gated subfamily E regulatory beta subunit 4 S homeolog)
- kcne5.L (potassium channel, voltage gated subfamily E regulatory beta subunit 5 L homeolog)
- kcnf1.L (potassium channel, voltage gated modifier subfamily F, member 1 L homeolog)
- kcnf1.S (potassium channel, voltage gated modifier subfamily F, member 1 S homeolog)
- kcng2.L (potassium channel, voltage gated modifier subfamily G, member 2 L homeolog)
- kcng2.S (potassium channel, voltage gated modifier subfamily G, member 2 S homeolog)
- kcng3.L (potassium channel, voltage gated modifier subfamily G, member 3 L homeolog)
- kcng3.S (potassium channel, voltage gated modifier subfamily G, member 3 S homeolog)
- kcng4.L (potassium channel, voltage gated modifier subfamily G, member 4 L homeolog)
- kcng4.S (potassium channel, voltage gated modifier subfamily G, member 4 S homeolog)
- kcnh3.L (potassium channel, voltage gated eag related subfamily H, member 3 L homeolog)
- kcnh4.L (potassium channel, voltage gated eag related subfamily H, member 4 L homeolog)
- kcnh5.L (potassium voltage-gated channel subfamily H member 5 L homeolog)
- kcnh5.S (potassium voltage-gated channel subfamily H member 5 S homeolog)
- kcnh6.S (potassium channel, voltage gated eag related subfamily H, member 6 S homeolog)
- kcnq1.S (potassium channel, voltage gated KQT-like subfamily Q, member 1 S homeolog)
- kcnq2.L (potassium channel, voltage gated KQT-like subfamily Q, member 2 L homeolog)
- kcnq4.S (potassium channel, voltage gated KQT-like subfamily Q, member 4 S homeolog)
- kcns1.L (potassium voltage-gated channel, modifier subfamily S, member 1 L homeolog)
- kcns3.S (potassium voltage-gated channel, modifier subfamily S, member 3 S homeolog)
- kcnv1.L (potassium channel, voltage gated modifier subfamily V, member 1 L homeolog)
- kcnv2.L (potassium channel, voltage gated modifier subfamily V, member 2 L homeolog)
- snap25.L (synaptosome associated protein 25kDa L homeolog)
- snap25.S (synaptosome associated protein 25kDa S homeolog)

Further genes annotated to more specific terms (27):
kcnj1.L, kcnj1.S, kcnj10.L, kcnj10.S, kcnj11.L, kcnj11.S, kcnj12.L, kcnj12.S, kcnj13.S, kcnj14.L, kcnj14.S, kcnj15.L, kcnj15.S, kcnj16.L, kcnj16.S, kcnj2.L, kcnj2.S, kcnj21.L, kcnj21.S, kcnj22.L, kcnj3.S, kcnj5.L, kcnj5.S, kcnj8.L, kcnj8.S,
kcnj9.L, kcnk15.S
